microRNA: hsa-miR-25-3p (part 2 of 3)
Species: Homo sapiens
Database: DIANA-TarBase v9

Targets supported by HITS-CLIP, continued:
MN1, ACTC1, PGGT1B, AP1G2, NFS1, TAF4, RFC1, G6PC2, CCDC126, SGCB, METTL4, IKZF5, HEATR3, GNL1, SLC25A44, MGA, KIF5A, ESRP1, CHST1, DIAPH3, SMAD7, FEZ1, SPTBN4, ATP9B, TRIM39,
HAUS6, LOC122539214, PGK1, ZNF266, PDGFD, ADAM17, PCDHGB6, C17orf58, TOR1AIP2, CYTH2, TAFA2, GPR151, GPR3, DHX38, DACH1, CRYZ, TMEM236, RAB25, UBE2I, MED10, PALS1, RFWD3, ELOVL7, ARHGAP1, ARPIN,
PPP6R2, PALM, DNAJC10, CC2D1B, CRYL1, LZTS3, AZIN2, CD34, MARK3, SOS2, GNG7, MTREX, NBR1, YWHAZ, CLK1, FAM234A, DHX16, ENSG00000284461, LIN7A, POC1B, PTPN11, METTL1, G3BP1, SYN1, ZNF318,
THBS3, VPS37C, SPG11, OPA1, ASPN, PAK5, CELSR1, TTC3, BIVM-ERCC5, SIRAL1, MARCHF3, SEC24A, FDFT1, DNAJB1, IGF1R, EPHA5, ZNF629, PRKDC, CUL4B, UTRN, NBEA, ENSG00000267318, CLPB, STK38, CDKN2AIP,
CABIN1, LTBP4, TAFA1, PLEKHM1, KHDC4, PEX3, TVP23C-CDRT4, BANP, PDHA1, GPR27, CDK5RAP1, FZD2, TBCE, GDAP2, LZTS2, HSDL2, MAN2B1, ENSG00000289503, THAP12, PITHD1, ACVR1C, KRT10, P4HTM, MTHFD1, ZNF419,
NPTX2, UBA2, RASSF4, PBRM1, CD109, SYN3, SNX4, CD81, ERBB3, FLCN, ENSG00000259171, IMP3, ENSG00000125695, TES, GET1-SH3BGR, MAP6, PLLP, MTFR2, GALNT4, MRPL10, GEM, TM9SF2, ZNF696, TAF10, DUSP18,
TEKT2, ENSG00000266997, ZBTB39, STX6, ZNF181, ASCC1, CD200R1, PIGL, SORCS1, GRK3, PLBD2, BRINP1, CRYM, LRIG2, PARD3, SOSTDC1, CELA3B, APOLD1, SLC12A2, BTBD8, MMAB, FAM114A1, CRIP1, CASD1, TRAPPC2L,
BDKRB2, ARMC6, STUB1, PLA2G6, ZNF713, UQCRB, TMEFF1, SYNDIG1, CST3, KIF22, XPO6, DPF2, RNGTT, SCRT1, AMN1, DGKB, BRCA2, NPHP3, TLK1, NCBP1, PITRM1, NFASC, RBM28, THSD7B, HDGFL3,
SAMD9, NAGA, MAN2B2, OGN, MTA3, PFKFB3, PRDM8, GTF2H5, SSBP3, MON2, ZNF821, LMX1B, HMGXB3, ZBTB26, MEX3D, ADGRL2, LIPH, SATB1, PDE4DIP, RAP1GDS1, BEX5, PRRC2B, ADH5, USP11, SLC38A5,
MTUS1, NGF, DOK5, KCNK1, COL4A2, UIMC1, TRAF3IP2, ZNF329, KBTBD7, ERO1B, CDH13, ZW10, RCAN3, SEMA6D, DNASE1L1, RASA3, ACHE, FERRY3, SLCO1B3-SLCO1B7, IFT54, CORT, TIE1, MTMR3, PPIC, FUT9,
ADAMTS12, ATPAF1, KATNIP, SYNE2, SEC14L2, CROT, FASTKD5, NEIL2, GLOD4, ATP6V1C1, ABCD2, ZBTB16, RAF1, PEX5, SLC41A3, ERCC6, RAMAC, CAPRIN2, TUBGCP6, SRBD1, CHUK, ZSCAN21, TMEM131L, SLC31A1, XPR1,
CEBPZ, S100A2, APH1B, NIPA1, WDR6, SLC39A9, HUS1B, DIP2B, TMT1A, DUSP7, TSKU, TNR, AASDH, GCLM, COL6A3, CSDC2, KLHL8, ZNF226, ZRANB3, MNT, APOH, FAM174A, JAK1, CERCAM, ANK3,
PTEN, CCDC80, SH3BGRL2, TMEM209, TARBP1, EGLN2, ELFN1, DYNC1I2, REEP6, PTGFR, LARGE1, MYO5C, TUBB2A, NOSTRIN, ZNF791, RAB9A, ROCK1, KLHL36, ADAMTS15, GMPS, OSBP2, SPAG9, ZC3H7A, FBXO16, NDST3,
GPR37, LPCAT2, DDX28, IFT70A, LY75-CD302, EIF2B1, FBXO17, TRIM66, ATP1B3, PEX1, TMEM145, ZBTB21, GRHL2, IGLON5, AQP4, ZNF256, SDC2, NDFIP2, HSPA4L, PLPPR3, IFIT1, KIAA1586, TYSND1, CADM3, ENSG00000285330,
HERC3, NKAIN2, PPP1R13L, DNAJB5, PCDHB13, SLC41A1, SLC4A10, HTRA1, CACNB1, LSM12, QDPR, KNG1, MEIS1, SAMD4A, TMEM60, ENSG00000285558, EPC2, GABRA2, GLIPR2, PRMT6, IL13RA1, DCAF5, LRRFIP1, WWP1, FUT8,
BRIP1, ZDHHC2, CDC42BPB, NLRP2, MAT2A, AGPAT1, MPDZ, ENSG00000289360, NEGR1, SKP1, ALDH7A1, WDR89, KCNG1, PEG3, SIL1, EGR3, ENSG00000262560, ARV1, DDX17, LANCL1, ADAM32, GALNT2, INTS8, CLVS2, POU5F2,
SHROOM1, FSBP, PFKP, TPMT, EIF3J, GLRA2, H2BC21, MMGT1, LSM5, TRAM1, RAB4A, ZNF638, SLTM, GALNT5, QRSL1, LRRN3, CHST6, MAPK7, LARP6, ARAP1, SEZ6L, DGKH, LGALS8, PPP1R9A, KIAA0040,
B3GALNT2, CIRBP, COL15A1, GSTCD, AP4E1, PRKD3, SNRNP25, RNF14, FSTL5, ORC5, RET, ENSG00000282034, ATG3, FST, MSH6, EPOR, ENSG00000273217, RPL12, CABYR, SLC50A1, MMUT, FYTTD1, ARL6IP5, SEL1L, CPS1,
CTNNA2, MSL2, OTUD6B, KIAA2012, NKIRAS1, PEX19, BRINP3, EPHB1, OR2M5, RUVBL1, ALKBH8, TEDC1, SACK1H, BNC2, CLIP4, THUMPD2, NISCH, SDC3, PLXNA1, LOC112694756, MON1B, TCEA3, CPQ, MYO9A, NAP1L4,
MPC1, GBE1, FAM13C, TTLL11, RAVER2, FZR1, LRRC8D, ELL2, ATRN, ENSG00000289027, BLMH, ENO2, RSPO3, PPEF1, EHD4, PDE10A, ARL2-SNX15, TRIM37, WTIP, THAP11, LRRK2, TACC1, ENSG00000266086, AP2B1, CASP6,
GABRG2, POLR2C, PKNOX2, TSPAN17, PSMD6, NUP210L, RBM4B, MED14, JAKMIP2, ADGRB3, FKBP15, EPB41L3, SULF1, GPALPP1, NDUFAF1, SPECC1L-ADORA2A, TARBP2, GCOM1, PDZD2, ENSG00000290180, WDR19, LY75, OXR1, TUT4, WWC1,
KIAA1549, KIAA1671, WDR44, THRB, RASAL2, EPAS1, EMB, PPM1K, MAST4, MTFP1, QNG1, SLC5A3, GRM1, TBK1, CSMD1, GPN3, ADSS2, ERLIN1, NTRK3, LRRC59, ASCL1, GPR85, EBAG9, NSA2, PALS2,
DDA1, RAP1GAP, NGDN, KCNJ6, INPP5D, SLC35F6, NDUFS1, ENSG00000283580, CACNA1D, CTSD, VWDE, MRTFA, IGFLR1, ARL6IP1, PARK7, QSOX1, NOXA1, VSIG10, FAM107A, PLPPR5, VIP, ENSG00000289747, FOXO3, LRFN5, ZNF670,
E4F1, PTPMT1, ZBTB2, STXBP5, TAF1, LPIN3, RANBP3L, GOLIM4, SCYL2, ZNF738, VWA8, LAMA2, RAP1B, EIF4E3, PTPRT, AIFM3, C9orf40, RACGAP1, ZCCHC2, GJB6, PCDHGA4, PLS3, TICRR, RAI14, MRPS2,
ISOC1, NDUFB9, ACVRL1, FKTN, PRKACB, SLC16A13, MRPL42, KCNJ3, GET1, DDX20, TM9SF1, TPD52L2, IVNS1ABP, FUNDC2, TASP1, FBXL5, OVCA2, ZNF211, DET1, NAA38, ARL2, WDR1, HTT, NPPC, PRSS1,
PIP5K1B, ULK2, EPGN, SLCO1B3, FBXL17, SLIT1, SEPTIN5, TTC19, CFAP36, PIGR, KIF1A, RPGR, SLC4A7, VTI1A, MPO, DYSF, SRSF7, ARFGAP2, NIPAL2, HLA-DOA, TCEAL4, FKBP3, WBP11, LARS1, ANK1,
RAB40B, MIPOL1, ZNF418, PCDHGA2, SLC2A1, RPS23, DERPC, CDC42EP2, UCKL1, PTCHD1, TIMM10B, SMAD3, AZI2, MRPS16, MTIF3, CADM2, FBXO8, LEPROTL1, CUL4A, PTOV1, MTURN, S1PR3, ENSG00000250349, CPLANE1, ATP11A,
DNM3, HECW1, LANCL3, NCOA1, ZNF138, SCN3A, KCNMB4, EXOSC6, CCZ1, ELAC2, FZD10, CDCA7L, RALGAPA2, PGM5, DOCK7, ENSG00000272772, GJA1, LY6H, KIF21B, MAGI1, CPT1B, ENSG00000285253, ALDOA, CRISP3, ATP5MF-PTCD1,
MAOB, CRISPLD2, SLITRK6, CHD7, CREBRF, IBSP, SMAGP, FOLR2, USP47, CYBRD1, SNX30, TMEM168, DECR1, A1CF, URB1, MFSD12, FGFBP3, SLC6A6, SYCE1, ST18, RAB3GAP2, KAZN, NOS1AP, CXCL12, RNF43,
DPF3, EML2, MLLT3, GABRB2, CAPZB, LILRB5, TESK2, SYNM, SMS, EIF2AK3, NCOR2, RAPGEF1, LMF2, RNF7, ENSG00000268643, BTAF1, PPP1R13B, PRPF19, PICK1, SEM1, TRHDE, ENSG00000281348, PYGB, REXO5, MGP,
ALKBH7, PSMA6, CNKSR2, TUBE1, DNAJA3, C8orf33, FAM217B, KLHDC1, FAM117B, CCKBR, FBXW4, NUP214, CDAN1, PPM1L, LEPROT, CSRNP3, ATP7A, CLIP3, TRMT6, IFT70B, GMCL2, ACAP3, H3C4, AGAP1, ADCY9,
EDEM2, PTPN3, RBM14, MAGED2, ZNF35, TOE1, SRD5A3, GRHL1, CCDC50, FAM222B, VPS13D, CHST11, ZNF22, DLG1, ACSL1, ADGRF5, SGTB, VPS37A, NOC3L, MEGF10, ENSG00000254553, TMUB2, RBM10, CGRRF1, SPATS2,
MVB12B, ZBTB5, RRAGC, SLC7A6, COL1A1, ATL1, ENSG00000188223, SMYD5, ABCA5, SMIM14, ZNF587, NELL1, EIF3C, RAB5B, SCAF8, OVOL1, GIT2, SMAP1, ZDHHC20, CAMK2G, ARL1, MX1, NME7, KLC2, SUPT16H,
COL16A1, ID2, KCNQ3, MAP3K9, GRIN2B, DNM1L, RAMACL, ASCC2, PCOLCE2, PRSS12, CLIC4, SUOX, CCT2, PLXNB2, EGFL7, USP42, LMBRD1, SLC26A11, KIF13B, BICDL1, PWWP3A, MGAT5B, TPPP, PRKAR2A, FHOD3,
KSR2, KDM1B, GPR158, CDC42SE2, THBD, C17orf113, SENP1, RNF20, TMLHE, ZNF566, ENSG00000261147, BUB1, SGO2, ZBTB8A, CAPN15, UNC5B, GNPAT, DGAT1, SIRPA, DEPTOR, ARFGAP3, KIF2A, PRR36, TOP3A, CTAGE8,
LAMP1, ATAD5, RNF121, ADRA2A, SFMBT2, TMEM47, IPO9, USP51, NDUFS8, EIF5A2, METAP1, APIP, MINK1, ENSG00000285526, MGAT3, PCDH11X, KCNQ5, ZNF626, TPRG1L, SAMHD1, PLEKHA5, KIF20B, ANKRD63, GRIA3, SP2,
ACTR3, BRD3OS, FARP1, TMC7, GAPVD1, KARS1, FARSB, KCTD16, ROBO2, GPR107, NXT2, TBCEL, FDX2, ATG7, HPS6, VPS13C, KDM5A, ZNF578, CENPN, GPRASP1, SCN3B, PKIA, PIGK, RAD17, PCDH18,
KY, PRKAR2B, MAFK, POLR1B, CRY1, SLC15A4, TRIM27, EPCAM, RIOK2, COL18A1, LMAN2L, ACAT1, RNF168, CTNNA3, ENSG00000281039, RIC8B, DCAF12L2, MEF2C, FAM169A, ARL16, ZKSCAN8P1, ENSG00000258539, ICA1, CTSS, GPRASP2,
PLPP4, SYNJ2BP, BMPR2, STX1B, CHRM1, FBLN7, ZNF664, LRRC42, NUP188, SLC35F3, RCOR1, ATG4B, ELL, PFKM, GRIK1, NPRL3, UNC79, CCDC15, IGFBP3, TMEM121B, FAM204A, TWSG1, ADGRG1, LARP7, CPLX2,
CAMKK2, TNFRSF19, SYNGR1, PRKCB, STRADA, TMEM38A, CACNA1B, ADAMTS5, AAK1, ZFYVE9, PLEKHA6, ZNF512B, LIX1L, CNTNAP2, RPS10-NUDT3, XRCC1, UBE2V1, RIPK4, RTN3, OBSL1, AUTS2, GIMAP2, TMEM164, SPRY4, THOC1,
CALN1, SOX2, TSPAN18, ENSG00000288640, PTGS2, ACTN1, ZMYND11, LMBR1, HEATR5A, KLHL9, ATP5PO, CYP46A1, SLC35F2, GPNMB, TMEM120A, CUL3, VSNL1, CLCN3, ABCB7, INPP5F, PAXBP1, ZNF518B, MYZAP, DPH5, KCNJ9,
NSG1, RBMS1, WNT2B, CBLL1, BRWD3, SYNE3, HCCS, STK39, VPS35L, CCNE1, NAGK, ZNF558, TMX3, AKAIN1, CPNE6, RFTN1, TAGLN2, NEFM, EPHA6, ALG14, SLC25A10, ADCYAP1, ZBTB8B, VANGL2, B4GALT2,
ERG, SLC4A4, PNPLA6, TONSL, EMC8, CRLS1, C11orf87, DSE, ZFP64, FRK, BBC3, PROS1, NUP133, RC3H1, MELTF, SLC25A13, MAST3, MID2, GRM3, SPRTN, BRD3, ICAM5, CNOT3, SRSF6, TTYH3,
LY86, ARNT2, MTMR7, CLCN4, NDRG2, IMPG2, KCNN2, MIEN1, NYAP2, ALDH9A1, BCL7A, NBEAL1, EIF2S1, CHRM2, ZFR, DDX60L, USP53, VPS16, ABR, PKP4, PABPC3, SUPT20H, LYN, SMC2, EXD2,
CERT1, GABRA1, KLHL2, ENSG00000288695, DZIP1L, ERCC8, SPTBN2, ARL4A, MMACHC, ARLN, KIAA0513, NR4A3, BMAL1, MAP3K1, SECISBP2, MANEAL, AGA, ENSG00000256646, ELP2, DDX56, SLC24A4, KLHL18, KCTD20, PPM1D, MTRR,
ELOVL6, TAPT1, FAM43B, PAK1, TRAPPC3, WDR76, DIPK2B, CYP11A1, ZNF268, ZNF891, GNA12, PMPCA, LYSMD2, ADGRV1, MALRD1, GPT2, KHDRBS3, PHLDB1, PHF20L1, MEF2A, ANKRD16, GINM1, NEMP2, ENSG00000255835, SMIM10L3,
CYP7B1, ZBTB10, ZFHX2, RBM17, NIPAL3, ENSG00000250644, RUFY2, LRRC69, SLCO3A1, PPP2R5C, OTULINL, NALF1, MNS1, USP24, DEPDC1, DIP2A, GATA3, ADO, AMIGO1, ZNF816, RAB8A, DYNLT2B, BCAR3, CPNE8, VPS13B,
SLFN5, B3GALNT1, RAB11B, NDUFA1, AP3S1, PAIP2, ZNF239, DDX42, GLUD1, ASNS, ENSG00000267748, SUSD1, MMP2, SPRY1, PRP4K, PAPPA, DOCK4, ANAPC4, SPARCL1, CP, PAK3, HEXIM1, KIF3A, ARHGEF12, CENATAC,
RFC2, MOSPD1, CDK1, MME, CCDC88A, CNTF, CHST7, ANKRD28, HUNK, CFAP206, FCHO2, SERP1, SPCS2, TCTA, PDK1, FNDC5, POLR2E, TMEM185A, UPF3A, CIAO1, IPO13, ABCB8, EIF2B4, LHX6, CMTM6,
METTL17, CSF1R, FAHD2A, ATP1B1, LYPD6, POLB, NHSL3, KCNB2, ARHGEF40, SAV1, SH3BP5, UACA, KDM2B, FBXO42, BAALC, TACC3, ENSG00000258529, TMEM200A, TUG1, CTC1, LRRTM3, SVIL, NACAD, SEPSECS, RAB39B,
WDR17, PPP2R5A, RALGAPA1, IRX5, ABCC9, ABCF2-H2BK1, EIF4ENIF1, ENDOD1, ZNF646, PTGDS, NUDT1, TRPV4, LOX, ENSG00000254692, GAMT, GALNT8, GATA2, CPT2, CDH11, ARMC8, TMED2, EIF1AD, SEC11C, SLFN12, DDX31,
TRIM9, C15orf61, TOX, PGAP4, ENSG00000267022, ZER1, TMEM167B, BMP2K, POLR2H, GAB2, ZBED8, ARL15, GFM2, BBS10, LRRC73, RRP1B, MAML2, LRP6, SP100, MAP3K14, PRELP, NBPF26, MICAL2, ZNF322, MAGOHB,
GZF1, NAP1L2, GTF2F2, GIN1, BCAS2, VLDLR, ATP9A, FLOT1, RRM2B, TXNDC17, NRXN1, B3GALT1, ARL4C, TMED8, ZMYM4, LRP12, ABHD18, ZMYM6, LRRN1, ENSG00000287694, PTPRZ1, PTPRA, ANKRD39, KCND2, ZNF813,
ENSG00000196826, VPS39, XRCC2, CDK13, CSNK2A1, ENSG00000288520, DYNC2H1, MAD2L2, CD47, TAGLN3, SHPRH, FZD5, VAPA, ARPC5L, NMNAT2, BCAS3, KIAA1549L, PWWP3B, CDC42BPA, PMF1-BGLAP, GLRX, MED9, LAMB2, LCMT2, NTNG2,
NRXN2, ZSCAN20, SNAP23, SENP5, TRIM46, MCTS1, NTN4, ALPL, DDX50, FECH, DMRTA2, NDUFB7, RGS17, RABL2B, LZIC, GEMIN4, C1QL3, ZNF516, NCKAP5, MAP3K3, CEP57, RHOBTB1, MED22, ST8SIA6, COPB2,
GNL3, KDM5D, GDPD5, INTS6, PAQR4, WDR3, ELAPOR1, FOCAD, SULF2, SYN2, KALRN, TRIM32, TMEM154, ITGB8, ABHD2, TRMT61B, TMEM132B, BCL2L2, SH3BP2, ENSG00000284989, CENPP, ELL3, EDNRB, BCL2L2-PABPN1, ENSG00000284057,
QTRT1, ANKS1B, GFM1, MCF2, GPR157, POP4, PIEZO1, ABCC1, NEMF, ELOVL4, ZFP91-CNTF, TM2D2, FRAT2, GTPBP10, ARSI, PRPF38A, STBD1, FMO2, A2M, NBN, NAA30, AIP, SYT16, SINHCAF, ILK,
EOMES, RBCK1, MRNIP, CNOT8, NR4A1, TPX2, IQSEC3, ACVR2B, NOCT, ELF4, SEPT5-GP1BB, TLN2, ZNF724, P3H4, COL8A1, UNC13A, TNPO3, N4BP2L2, DIP2C, TRUB2, ENSG00000284820, CEP85L, MAT2B, CHPT1, TRPC4,
TDRKH, ZNRF3, SEPTIN2, TSEN34, PTPRD, ZIC4, SLC7A2, WDR33, UBL3, MYSM1, PHC3, CEBPA, FOXG1, PBX2, C8orf44-SGK3, ZNF32, GABBR1, ZNF836, POLR1F, EXOSC2, ATG14, ENSG00000173867, GPSM2, PGM2L1, RNF115,
CTBP2, ZNF132, SFMBT1, TMEM178B, LAMC1, IGFBP2, TSHZ1, ABI3BP, KCNJ10, FZD3, EIF4E2, ADAM19, TARS3, ESRRG, UBP1, SV2C, ABL1, CCDC7, STAT1, ZNF257, IPO8, VPS8, HERPUD1, NT5C2, FNDC3A,
ZNF426, NLGN4X, HSPA1A, AHCYL1, NCBP2, ENSG00000285854, SCN1A, MIOS, GPR139, DNER, ZNF14, GAP43, PSMA4, CD46, OSBPL1A, ATP2B2, IPMK, COL1A2, KDM4B, TBC1D4, TMEM63A, SGSM2, CSNK2A2, MCFD2, CA2,
ENSG00000286001, SLC40A1, CLUH, CDH7, BKGD, APBB3, DCUN1D4, ATP8A2, MROH7-TTC4, ZBTB38, TMTC1, GLUD2, GOLGA8S, KAT6B, MPP3, DCTN5, TMEM143, ENSG00000273259, PIK3C2G, ZHX3, USP35, NRF1, ARPP21, TRPC1, ZC3H18,
SERPINI1, DGLUCY, SRR, PPM1H, ARHGAP30, APLP1, GPCPD1, AKAP7, AQR, GUCY1A2, COPS4, PDGFRA, FLVCR1, CLEC16A, RBFOX1, GPR176, DYNC2LI1, TLCD4, MIGA1, TRIQK, GNB5, TMEM237, ATN1, VPS33A, C4orf46,
TLR4, PEPD, ZNF17, ARG2, ADRB2, SEZ6, H2AZ2, SFXN3, COPG2, TRIP6, RHOBTB2, LIMCH1, FXYD2, STAT5A, TUBGCP5, SPHKAP, USP32, TLK2, RCAN1, ABLIM2, OLFM1, PGR, FAM50B, ZNF510, PI4K2A,
DISP2, PPP2CB, ARFIP1, ADARB2, BUD13, LARP4B, UBASH3B, ACACB, TTC8, PTPN21, SLITRK2, GNG4, BRCA1, NLGN2, CAMSAP1, ATP2B1, TTI1, PDCD6, NAA25, CABLES1, ANO3, NECAP1, SOWAHA, ELP1, SHC3,
TGS1, CBFA2T3, SDR39U1, PITPNM1, TMA16, ZNF567, SAC3D1, PDE7A, SLITRK1, TAOK3, DRC4, LRRC7, ZNF280C, MAP1A, PRXL2C, PCDHB3, VWA5B2, ZCCHC3, MECOM, EFHC1, OCIAD1, RFC3, GDA, PSMC3, KRR1,
COL4A5, GLE1, ASB7, FAM149B1, DLGAP1, PAQR6, SLC6A17, CLSTN2, LOC128706666, GIT1, NCDN, TRIM56, THAP4, SLC9A3, POFUT3, NCF4, PAK2, GPC4, HEATR5B, CHMP1B, KPNA6, HTR5A, CASP2, ACSL3, LIG3,
KLHL24, GMPPA, ARHGAP44, ENSG00000285542, ENSG00000258830, RALGAPB, ENSG00000289720, FJX1, RRM2, MAP4K3, GARNL3, DEPDC5, RPUSD3, SIK3, AGO1, FCF1, GCC2, DBNL, IL6ST, SLC5A6, EIF2AK4, ADAM10, IARS1, OLFM3, INTS12,
SMARCAD1, DOCK5, PRELID3B, PNLIPRP1, SEC24B, GPN1, SNURF, IRGQ, BRD8, BLOC1S5, TBCD, SENP3-EIF4A1, DYNC1LI1, ANXA2, VAMP8, RSL24D1, CILK1, GEMIN6, SLC6A14, CHGA, GART, NECAB1, SETDB1, SRP14, ZNF74,
CIMIP5, CARMIL1, NRN1, ATP8B2, COBLL1, BCL10, DARS1, CYP4X1, RHOV, PAQR3, MGRN1, CGREF1, ATAD1, SSR2, HLA-B, ACOX3, ANO4, TMCC3, MRPS17, KLF8, MPHOSPH10, CAMK2B, GRM8, SNRNP40, TTC21B,
TSPYL1, STX3, APPBP2, NEDD4L, ZSCAN29, CYB5A, ZNF569, SPOPL, INPP4A, ZNF280D, PIGA, QPCT, STC1, SRGAP1, IFT81, EEF1E1-BLOC1S5, BLVRA, THOC2, ARAF, KPNA3, ELAVL2, ENSG00000272921, ADSL, ENSG00000264187, MCMBP,
SPRY2, SLC25A1, DHX57, ENSG00000255508, MARK1, TSC22D2, TBCCD1, RBM7, BBS2, GARS1, CDKL2, PDIA6, STAU1, AP1M1, RAD54L2, DCAF1, CPTP, SLC30A1, PRUNE2, ENSG00000272741, WDTC1, TRIM22, SNX7, LINGO2, FAM120B,
NCAN, RECK, VPS29, PYCR2, GRM5, SNX21, OR3A2, CACNA1H, ABCB1, SPART, SLC1A3, LRRC4, PLCXD1, LDB3, UBE4A, NOG, C4A, TMX2, SNX25, ATP2B3, YBX3, GABRB3, RANBP10, TENT2, PLCXD3,
DGCR2, PIGM, NALF2, TEC, ACP3, CDK2AP1, PHKB, PASK, HMG20A, RPS3, IGF1, EXTL3, FOLR1, PSMD10, GOLGA8N, GUCY1B1, EPS15L1, SLC18B1, FAM199X, DOCK2, SALL2, TGFBR3, GPSM1, CD36, TLR2,
ZNF597, PDK3, FRRS1L, POSTN, TM9SF4, TRMT44, SLC36A4, MRPL16, KCNS2, XRN1, MRS2, TRAFD1, PINK1, TSPAN5, UBFD1, PFKFB4, GPR153, MAP9, TMEM170B, DCUN1D1, NT5DC1, HECTD2, XRCC4, LYRM7, MCAT,
COG2, SKIDA1, ALDH3A2, TRPC5, TPPP3, ZNF277, ZNF45, IFI6, DOP1B, PTPN9, ZNF26, MYH11, MXRA5, OS9, CRTAC1, PRTG, NRARP, ZNF41, TBC1D13, ZNF337, UBE2V2, MOB3A, VPS53, HERC4, GPR21,
TMEM259, KBTBD3, MYH7, PPME1, MAP3K5, VTA1, REPS2, GALNT14, ENSG00000286235, ZNF326, TMEM59L, GATM, TRAF6, FANCF, MOG, WWC2, CBX1, PCDHB2, MAP7, KLF7, HNRNPD, ZNF286A, PLK4, RAB6B, ACTR2,
PCYT1A, CACNG3, PPM1E, IFT74, PRAG1, OSBPL5, BICRA, MYO1D, ZNF512, LRRK1, B3GALT9, GNPDA2, RWDD4, MAVS, CRISPLD1, ACO1, GOLT1B, CEP120, NRBF2, COG1, TRIM33, SEC14L1, DENND10, STON2, OSMR,
SNCG, LRRFIP2, EPHA2, GOPC, DNHD1, RAPGEF5, CNTNAP4, MASP1, ZZZ3, TF, IQGAP3, MINDY1, TMPRSS7, PDE4B, JPT2, ATXN7, GNB4, ZNF34, MCHR1, GPD1L, FAM114A2, HTR2C, B3GLCT, PCYOX1, NEB,
RASA2, HECTD4, SUPV3L1, RAB9B, CPD, HSPG2, MYT1L, MED23, GPM6B, RAB2A, WDR49, ELMOD1, REEP5, EIF5B, HAPLN4, ATG2A, CHMP4B, KLHL20, HINT3, PTN, ZFP69, POGZ, SUV39H1, KDM3A, GRK5,
HOOK1, PIK3R1, LPAR1, COG6, ENSG00000285238, FAM184B, COMMD8, CDYL2, TBC1D10A, KBTBD4, PAG1, TBC1D12, CCDC34, ERCC1, PPIG, CERS6, NPHP3-ACAD11, KNL1, CRNKL1, ENSG00000167807, NOP14, MCM9, AFTPH, RPUSD4, GSN,
TRAK2, DOCK11, INHBB, HACE1, SLC1A1, DHX35, EMSY, F2RL1, ERAP1, ID3, EDF1, METTL2A, ZNHIT2, TUBB, SNX27, PPFIBP1, RETREG3, POLR3E, DLC1, TATDN1, ZNF101, SENP2, RFXAP, UQCC1, CACNA1I,
MRPL43, FAM47E-STBD1, ALKAL2, GPR137B, ATRNL1, ANKAR, KRT1, LAMP5, IDH3G, NUAK2, PDGFRB, APBB1, SMARCD1, ARPC4-TTLL3, CYTH3, SECISBP2L, TMEM115, PI15, RGL2, SMPD1, OXSM, RNASE4, OTOGL, COTL1, TSPAN14,
SENP7, ENSG00000285505, GABBR2, PLXNA2, PDLIM1, PPA2, NUDCD2, LEMD3, KTN1, TOMM22, COL11A1, MMS22L, GTF3C1, DSCAML1, PGM3, ENSG00000285589, R3HDM2, SCAND1, ADAMTS16, OXCT1, TYW5, ABCD3, UBE3C, MAPKAPK5, KLHDC9,
TRAPPC14, AUH, SUGP2, TIMP2, EXOC1, POLR2D, NIPSNAP2, SERTAD1, PLA2G12A, TMEM150C, ACBD6, ADAM23, DNAJC5, CCDC170, PNMA1, CDYL, DELE1, MRPL40, P2RY2, XXYLT1, SHISA2, PLPPR4, ACP1, ANKHD1, SLC22A5,
NPAS2, NAP1L3, TRPC7, ATF5, POLR3G, ASAP2, TOX3, ERBB2, RASGRF1, SLC16A6, INO80E, LRP8, ABI2, SMARCE1, PHYHIPL, SMC3, GLIS3, TRAK1, EEIG1, TMEM192, NUDT2, CUEDC1, HID1, SLC35A3, GPR37L1,
C12orf43, NRCAM, FEZ2, NTNG1, SCP2, ST8SIA3, EVL, AP3B1, ZNF618, SLC38A9, RIOX1, ALDH6A1, PTK2B, EMP2, SOX5, NDUFV2, COL5A1, ABHD3, INTS14, RIGI, GMCL1, YAF2, SESTD1, ATP11C, MLLT11,
SLC16A7, PPEF2, CNTNAP5, ENSG00000285942, ZNF100, CISD1, MROH1, AIMP2, CHST12, KCNH1, ADORA2B, ZC2HC1A, ZNF451, EPS8, GPIHBP1, SUZ12, CREB1, ZDBF2, EXOSC9, TST, NR4A2, CDC5L, SUCLG2, ZNF776, CTIF,
GEMIN5, RAB28, BLOC1S5-TXNDC5, DNAH7, WIPF3, PCDH8, UNC5D, LYPLA1, MIMS2, PTCH2, UBTD1, ONECUT1, OCLN, OPCML, LEPR, ENSG00000256500, TRAF4, ENSG00000288684, NSUN2, TMEM254, PPFIBP2, ARHGAP31, ARPIN-AP3S2, ZCCHC17, TMEM134,
FBXW11, CBLN4, ZBTB4, AVIL, ADAM22, SCAMP4, GNE, C3orf80, OSBPL6, PRICKLE2, DLG2, TBC1D2, PPOX, GRAMD1A, PJA2, GPATCH2L, SV2A, RANBP3, CIRSR, PAN3, DENND5B, PRDM5

Targets supported by HITS-CLIP, Luciferase Reporter Assay (3):
TSC1, CDKN1C, KAT2B

Targets supported by HITS-CLIP, Luciferase Reporter Assay, PAR-CLIP (1):
FBXW7

Targets supported by HITS-CLIP, PAR-CLIP (2130):
DHX9 LNPEP GOLGA4 YTHDF1 HADHA TNRC6C PHLDB2 TMBIM1 INSR CHMP3 PALM2AKAP2 FUCA1 ACACA HJURP PHGDH GSTO2 ZNF146 FAT1 ATOSB RAB3GAP1 GOLGA5 PDZD8 TTK LGALS1 RPRD2
MIER3 EID2B CHCHD3 RGS2 LARS2 FANCM C21orf91 PSMD12 ZNF804A PIGO BCOR PSMD14 CNPY2 HOXC11 LRATD2 ATP6AP1 FBXL4 DOCK10 ATOX1 SMAD5 IFIT2 SPTAN1 PCNX4 DTX2 PPP1R12A
LACTB UTP15 AARS1 BAZ2B SLC33A1 TSPYL2 FOXJ2 PNP NRXN3 CEP76 SUB1 TANC1 PIGS CCDC186 CNOT1 ZFX SCMH1 PHLDA1 AFF4 CNP NAB1 BTG1 NETO1 NFE2L1 TUBGCP4
EZR TP53INP1 CSNK1G3 PHTF2 FBXO41 CXCL8 IFI30 EFNA1 YIPF5 DDX3X DUSP19 RFC4 ZKSCAN3 PROSER1 PUS7L KPNB1 EHMT2 RANBP2 NT5DC3 SH3KBP1 SYMPK LAMC2 STARD7 ARHGAP12 ONECUT2
ZMYM2 VEGFA ATRX GSPT1 KDM6B C2CD2 ST14 CANX LTBP3 GPBP1L1 FHDC1 PITPNA ZBED4 HSD17B12 CRBN HNRNPK MTMR2 AGO2 CHD4 DCP2 FRYL NSD1 APEX2 NFYA KMT5B
CHKA ZNF142 SNX18 SAP30L NDUFS4 SLC26A2 ARHGEF17 NHERF2 CAND2 DNAAF2 SPINT1 SCML2 PRPF6 ANKRD50 YWHAE ATP6V1A CHMP7 PUM2 BPTF STEAP3 PCDH7 POMK COQ9 TNC COLGALT1
PPP4R1 SERPINB9 DNAJC30 RAB6D NOP58 SERBP1 INO80D MMD PANX1 BLTP1 MEX3A ARIH1 GAS2L1 NSD2 PSRC1 CLIP1 LIMS1 SFT2D2 MAPK1IP1L HIF1AN RCN2 HSH2D FGF2 PPP1R12B GLS
IPO7 NPTN XBP1 ITSN1 BCL11B CBX5 VEZF1 SLC30A7 TOR1AIP1 GPBP1 UBE3A MFF ZNF107 NEK7 SPIN1 SDC4 ZNF8 PGRMC2 TPI1 DOCK9 LGALS3 ERGIC2 MATCAP2 GET3 FBXO21
CNST KIF3B MAP2K7 SPRYD4 DDX47 MRPL3 DAG1 NIF3L1 CITED2 TMEM120B LIPA LAPTM4A CLPP GOT1 AGPAT5 SFPQ CCDC6 RNF139 MSI2 GJC1 UBAP1 EPB41L4B AGAP3 RNF24 ACIN1
CCNJ RMND5A ZNF281 CDT1 INSIG1 ATG13 PSIP1 KDM7A RORA SACM1L FMR1 CYB5R1 CSTPP1 CALM2 TRIP11 VANGL1 APLP2 RAB30 WARS1 CD44 AKT1 STIP1 TMEM87A ANKRD26 KIFAP3
RPN2 CHD8 RREB1 MUC5B SUPT6H SMARCA1 ADRB1 KCTD3 ACTG1 CD24 ZHX1 PAM NOP9 ASH1L SOAT1 HAND2 GATAD2A LRWD1 LDHA VCAN ANKRD13C HGF ZNF460 LMNA TM9SF3
SLC29A4 KHNYN NUP107 LOC114841035 ERCC3 CPSF6 LRP1B ST6GAL2 PIK3CA UBE2H PCNX3 CBR4 ZNF557 TXLNG ITPRIPL2 RNF44 POLR2I TPCN1 SUCO PATL1 ZMYM3 ANGEL2 BLZF1 KDM4A RANBP6
NOTCH1 IFRD2 NIN CEP170B HSPD1 SYBU SYT14 CEP250 PCM1 GNAQ ISCU ADAR NCOA3 KPNA1 ATXN7L3 OSER1 GPKOW SPEN CREBL2 PDPR FSCN1 MAPRE2 NACC1 SYT1 CREM
ELOVL5 HBP1 WDR36 CLN3 RNF220 MTMR12 SLC10A7 SCN8A CCSER1 UBE2Q2 S100A10 NFATC1 PUM1 MYNN DDX21 SON SETX SDE2 MAST2 HYCC2 DLST AHCY RBM4 NUTF2 TAF15
SAR1B DNAH10 PI4K2B FHOD1 DYNC1H1 RIC1 RASA1 SOD1 TCFL5 MFN2 ELOB SNX13 MESD TBC1D9B GPD2 PTPN14 MTR TRAF3 UBA1 PEX5L ZCCHC10 ZNF184 AURKA DCPH1 SMC4
PCTP C5orf22 MFHAS1 ENSG00000270299 RNF13 ULK1 MBD4 SUN1 FRY BDP1 AP3D1 PPARGC1B CPNE3 NMT1 TBCC GLI3 ASCC3 IFNAR2 SENP3 MIMS1 XPO7 SART1 ZXDC SMARCA2 ZNF655
FBXO28 SMCHD1 ZNF134 CSMD3 LAMB3 H2BC5 SP3 PLEKHG3 PPP2CA SEC13 EEF2K SMARCC2 RPN1 ELF1 SYAP1 YTHDF3 SOCS5 PLOD3 NCAM1 TNFAIP1 SCYL3 TRIAP1 WDR48 MCM2 SRSF3
